# DZIP1 (DAZ interacting zinc finger protein 1)

Organism: Homo sapiens
Source: ChEA3 tissue library, innate immunity
Content: genes co-expressed with the factor in samples of this tissue

Co-expressed genes (300):
MYH10, SGCB, ZNF536, MAP6, MID1, PAX3, ABI2, CTNND2, FAM171A1, RBFOX2, SMARCA1, ANK2, ADGRL2, ZNF711, SPTBN1, FNBP1L, MAGI1, ZIC1, DLG5, CLIP3, NCAM2, POU3F3, SYT11, NMNAT2, PDZRN3,
VANGL2, TCAF1, PFN2, KIAA1549, KIF5C, RP3-403A15.5, TJP1, PNMA2, FAM171B, CDH2, PEG3, ADGRB3, IGDCC4, KIF5A, CACHD1, PCDH7, CXADR, ZNF532, ZIC4, MAPK10, RCN2, SEMA6A, NCKAP1, DDAH1, SV2A,
NAP1L3, PAM, SNAP91, MAP9, WNT3, SCRN1, SDK1, FEZ1, GRIA3, RAB6B, GPRASP2, YES1, PCDH10, ROBO1, PPFIA2, SOX9, MYEF2, ZFYVE9, ARHGEF25, MAP2, STOX2, CASK, MN1, KIF21A, FSTL5,
DENND2A, CRMP1, GRIA4, KIF3A, DPP10, NOVA2, SOX11, NOL4, TMEM178B, PNMA8A, PCDHB2, DCLK1, ASXL3, DACH1, KIAA0408, DCLK2, POU3F2, PTPRD, PCDHGB6, GPRASP1, FMN2, WASF3, PPP1R3C, GOLGA2P10, ENAH,
EPB41L4B, GRIA1, MAP1B, PTPN21, LRCH2, GLI3, HTATSF1, NINL, ELAVL2, PARD3, CPLX2, SLAIN1, NRCAM, MBOAT2, GPM6B, LRRC4C, IRS1, KIAA1549L, JAM2, RUFY3, PGAP4, DBN1, TMEM200C, ST8SIA2, ST8SIA1,
AGAP1, PCDHA6, TTC3, GPR161, FZD3, TUSC3, EFNB2, MPDZ, WNK3, MORN4, RCN1, NOVA1, MEX3A, NEO1, PRICKLE2, CRB2, NLGN4X, KIF3C, IRX2, ELMOD1, ROBO2, KIF1A, CADPS, ARHGAP21, SERTAD4,
FGF11, PCDHB10, MMP16, SLC35F1, CASTOR3P, FAT3, FHOD3, RUNX1T1, CNN3, TRIM9, TMEFF1, POU3F4, PCDHGB7, TMEM47, NPAS3, SCHIP1, ADGRL3, USP22, COL4A5, ZIC3, NOS1AP, CRISPLD1, CACNA2D1, NYAP1, SGCE,
CBX1, NR2F2, DPYSL4, CPE, TOX3, TUBB2B, JAM3, TENM3, SALL2, PARD3B, NUDT11, SORBS1, SCN3A, ZNF423, DCX, DLG3, MAGI3, RFX4, DYNC1LI2, DPYSL5, CFDP1, FRRS1L, SYT1, PGAP1, PPP1R9A,
TMEM132C, PAK3, TMEFF2, TSPAN5, ARK2C, KCNQ2, KAZN, MTURN, CHL1, MEGF10, NBEA, CASD1, TENM2, SOX1, PCDH17, CDC42BPA, CAP2, ANKRD50, NRG3, YAP1, DPYSL3, CNTN4, TRIM2, PHF21B, CCDC102B,
FBXO11, EFNB3, DLG2, ADCY1, CSRNP3, CD24, HMGN1, AUTS2, CNTN1, TSPAN6, RCOR2, B3GALNT1, LSM14A, SEPTIN3, ENOX1, EBF2, C14orf132, BSN, CNTNAP2, MSL1, SOBP, AFDN, KIF26B, NAP1L1, TRPC1,
PIP4K2B, GPM6A, SCN3B, DAB1, ZFHX4, NDFIP1, RGMB, FLRT3, MARK1, ZNF608, SYT13, FAM184A, IL17RD, FIGN, NCAN, LRRN1, LRP4, RP11-382A20.3, FIBIN, LRRC7, DAB2IP, TFAP2B, MCF2L, DNALI1, NAP1L2,
BCHE, AKAP6, BCL9, PLXNA2, MCC, ZNF521, SRGAP3, NUDT10, TSPYL4, NDRG4, UNC5D, APLP1, PTPRF, CLVS2, AKT3, RAB3C, GRIK5, NFASC, LRP6, NUDT3, LDB2, LRRTM2, ARFGEF3, HABP4, PRR36
